Gene list: Nucleocytoplasmic shuttling complex
Species: Homo sapiens
Database: Enrichr library Jensen COMPARTMENTS
Set type: proteins located in a subcellular compartment
Resource: http://compartments.jensenlab.org/

Genes (190):
45S, ABI2, ACTL6A, AHRR, AIP, ANKK1, ANP32A, ANP32B, APBA2, APBA3, APPL1, ARHGEF28, ARMCX3, ATXN1, BACH2, BCAR1, C11orf58, C1QC, CAMK1, CASC3, CCL8, CCNG2, CDK20, CREBBP, CSNK1A1,
CSRP3, DAZAP1, DBR1, DDX39A, DDX39B, DDX3X, DGKZ, EIF4A3, EIF4E, EIF4ENIF1, EIF6, ELAVL1, EP300, EPN1, FLCN, FLT3, FMR1, FOXH1, FOXO6, FUS, FXR1, FXR2, GCA, GPN1, GPN3,
HDAC2, HDAC4, HDAC5, HDAC7, HDAC9, HERC5, HMGB1, HMX1, HNRNPA1, HNRNPD, HNRNPDL, HNRNPH1, HSP90AA1, HSPBP1, IER2, ILKAP, ING1, IPO9, ITPKB, ITPKC, KCNG1, KHDRBS1, KLRK1, KPNA2, KPNB1,
LIMK2, LMO7, LPP, LRPPRC, LSG1, MAGOH, MAGOHB, MAPK7, MATR3, MCM6, MDM2, MSH4, MSH5, MYCBP2, NAP1L1, NCBP2, NCOR1, NFATC1, NFATC4, NFKBIA, NFKBIB, NFKBIE, NFX1, NMD3, NPAS4,
NPM1, NR3C1, NR4A1, NUCLEOLIN, NUFIP1, NUP153, NUP160, NUP214, NUP62, NUP88, NUP98, NXF1, NXF3, NXF5, NXT1, OSGEP, PARP16, PCBP1, PCBP2, PDX1, PHGDH, PLCD1, PLEK, PML, POLR2G,
PPP1CB, PPP5C, PRKD1, PTBP1, PTH, RAE1, RANBP1, RASSF5, RBCK1, RBL2, RCC1, RHNO1, RLIM, RO60, RPAIN, RPAP2, RPGR, RPGRIP1, RSF1, SAFB, SAP25, SET, SLC4A1AP, SMAD2, SMAD4,
SNUPN, SNX2, SOHLH1, SP100, SRSF2, SRSF3, SRSF5, SRSF6, SRSF7, STAT1, STAU1, STK16, TARDBP, TGFB1, THOC5, THOC7, TNIP2, TNPO1, TNPO2, TP53, TRN-GTT2, TRPS1, U2AF1, U2AF1L4, U2AF2,
UBE3A, UCHL3, UPF2, UPF3A, UPF3B, WASF1, XPO1, XPO5, XPO6, YBX1, ZBTB32, ZFP36, ZFP36L1, ZFR, ZNF384
